Organism: Drosophila melanogaster
Source: Gene Ontology annotations
Aspect: cellular component
Evidence codes: IBA biological aspect of ancestor; IDA direct assay; IEA electronic annotation; IMP mutant phenotype; ISS sequence or structural similarity

Genes annotated directly (5):
- Sar1 (Secretion-associated Ras-related 1): located in, ISS
- CG11007 (uncharacterized protein): is active in, IBA; ISS PMID:41175374
- frj (farjavit): is active in, IBA
- Pdzd8 (PDZ domain containing 8): is active in, IMP PMID:35831024; IBA | located in, IEA
- Creld (Cysteine rich with EGF like domains): located in, IDA PMID:35867795

GO term: mitochondria-associated endoplasmic reticulum membrane contact site
A zone of apposition between endoplasmic-reticulum and mitochondrial membranes, structured by bridging complexes. These contact sites are thought to facilitate inter-organelle calcium and phospholipid exchange.
Identifier: GO:0044233
Synonyms: endoplasmic reticulum-mitochondrion membrane contact site; ER-mitochondrion membrane contact site; mitochondria-associated ER membrane; mitochondria-associated membrane; mitochondria-endoplasmic reticulum (ER) contact
Parent terms: is a organelle membrane contact site
